BINODENOSON
Homo sapiens, DGIdb

Targets (4):
- ADORA1 (adenosine A1 receptor): agonist; GuideToPharmacology
- ADORA2B (adenosine A2b receptor): agonist; GuideToPharmacology
- ADORA2A (adenosine A2a receptor): agonist; ChEMBL, GuideToPharmacology, TTD, TdgClinicalTrial
- ADORA3 (adenosine A3 receptor): agonist; GuideToPharmacology
